Organism: Macaca mulatta
Source: Gene Ontology annotations
Aspect: molecular function
Evidence codes: IEA electronic annotation

Genes annotated directly (1):
- PAICS: enables, IEA

GO term: phosphoribosylaminoimidazole carboxylase activity
Catalysis of the reaction: 5-amino-1-(5-phospho-D-ribosyl)imidazole-4-carboxylate + 2 H+ = 5-amino-1-(5-phospho-D-ribosyl)imidazole + CO2.
Identifier: GO:0004638
Parent terms: is a carboxy-lyase activity
